ZNF613 (zinc finger protein 613)
Homo sapiens, ChEA3 tissue library, brain

Content: genes co-expressed with the factor in samples of this tissue

Co-expressed genes (300):
AC090774.2, CTB-164L20.1, RP11-98L12.2, SEPTIN4, PKD1L1, RP11-72I8.2, RP4-735N21.1, RP11-54O7.10, RP11-210K20.6, ARPC3P2, RPSAP72, RP11-499O7.4, PPIAP10, CTB-133G6.1, TRAV10, TMED11P, CCT8P1, OR2L1P, UQCRFS1P2, AC079741.2, CTD-2583A14.1, AC087499.7, RP11-815I22.1, RP11-365D9.1, SNRPBP1,
RP11-362A1.2, OR9A1P, AC069257.6, NDUFB4P3, CSNK1A1, RP11-573M3.3, ANKRD10, OR10J5, CERS3, RP11-408A13.2, CT62, AC009963.3, SUMO2P2, RP11-1082L8.1, LCLAT1, RP11-409K20.7, RP11-200A13.2, BNIP3P26, FTH1P25, RP11-819M15.1, ZNF675, PTEN, MTND5P15, RP11-87O11.1, MTF2,
CYP4A11, SLC5A12, AC020550.7, EPB41L4A, U82671.8, CASP2, RSPRY1, EEF1E1P1, RPS27P5, ACTR6P1, OR8D1, FABP7P1, CHP1, TVP23CP2, POLR2KP1, TRAF3IP2, FNTA, N4BP2, DEDD, MRPS31P5, OR51A10P, OCM, CTA-326K9.1, TMEM247, CER1,
LCOR, KDM5B, GAPDHP49, GLYATL1, ANP32AP1, XRRA1, CD180, RP11-268I9.1, LEFTY1, RDH16, ZNF812P, RP11-1H15.1, PPIP5K2, FAM47C, AKR1B15, SLC30A4, MCOLN3, SEC31A, ANKLE1, VN1R33P, DPYSL2, RP11-1058G23.1, ACSM2A, DELEC1, GNAI3,
LINC02898, REV3L, RP11-33B1.1, OR51T1, MMADHC, RP11-746M1.2, THRAP3, GPR151, RPL30P16, OR52H2P, ZNF286A, RP11-526A4.1, RP11-572P18.1, DDX5, HTRA4, TP53BP1, TECRL, IFT81, NREP, STMN1, ACTG1P18, TRAPPC8, RPSAP67, HIBCH, AC068724.1,
RP11-973N13.5, SF3B1, HPX, UBE2G1, LDHAL6CP, RP11-90P5.1, RP11-373N22.4, ALPK1, LPXN, RP11-626K17.5, MCTP2, RP11-59D5__B.3, DCLRE1C, ZMYND19P1, SLFN12L, YIPF6, LLNLR-285B5.1, TP53INP1, VNN3P, CLHC1, ABC9-43961700F1.1, OR4A14P, RP11-386I23.1, ATP10D, TSPYL3,
PARPBP, RP11-460G11.2, EFCAB3, OMD, IQCF3, NHSL1, ORC4, SGPL1, ZNF43, PRPS1P2, CWC22, FLRT3, PDS5B, SLC22A2, MYOM3, BAZ2B, EFCAB7, FABP6, DPPA2, OPRK1, ARHGAP15, RAB2B, NDUFB10P2, HTR3C, KIR3DX1,
TEX35, UTS2B, CRIPTOP6, RBM4, EPPIN, TMEM41B, CDC42BPA, RP11-307A17.2, RPL34P6, WDR35, SLC35F1, RAB3D, SPATA6L, GPHRB, RP11-153M7.3, OR7D2, HTN1, TCF12, ERO1A, MOGAT2, USP31, RP11-453N18.1, THUMPD1, POLM, RP11-286N22.8,
JAKMIP2, AC008565.1, UGT2A1, WNK3, IAH1, AADACL3, SSR1, PCDHA14, RP11-457D20.2, SLC2A10, TUBA1A, FDFT1, POTEC, CASP14, SPDYE22P, PARP15, PATE4, CAPZA1, TLR12P, PAQR3, SMAD9, RP11-515E23.1, ZMYM1, TTC3, PLIN2,
RP11-484L7.2, IDH1, DCUN1D4, ING3, TMTC3, CHD9, DFFA, A1CF, C2orf68, LDHB, POLR2B, LINS1, HSPE1P27, SRPRB, NIF3L1, ZNF562, RRM1, GFI1B, CCNYL2, RP11-138C24.2, GPN1, ARL9, CLEC4C, NCK1, NIBAN3,
RP11-234A1.1, DYNAP, C9orf72, RIC3, CTD-2554C21.2, TASL, CTCFL, RANBP17, MPPED2, PSMB5, SMG1P4, TMEM114, C18orf54, ANKRD28, HECA, CAPZA2, POPDC2, CDKL3, CLEC4E, WFDC11, FBXO48, RP11-45H22.1, ASB4, GS1-165B14.2, SALL3,
AL365202.1, GADL1, ZC2HC1A, SYNE2, BCLAF1, RP4-635E18.9, GTF2IP7, GTSF1, LRIG2, RNF185, RPL39P36, MTPAP, CHURC1-FNTB, ZNF12, PSMA2, SLC22A16, NOX5, LSM12, APELA, LARS1, ANKRD20A19P, CPN2, AC004076.7, PAX4, FUT3
